Transcription factor: WAR1 (War1p)
Species: Saccharomyces cerevisiae
Database: TFLink, small- and large-scale evidence

Targets (58):
AAR2, AHC2, ALD3, ALD5, ARO9, ATO2, BAT2, CDC26, COX4, DBF20, DCG1, ELA1, ENT4, FLO11, ICT1, KRE29, MET28, MLS1, MRPL9, MRT4, MSS1, MSS116, NDD1, NRG1, NRT1,
OPI1, PDR12, PHO5, PIN4, POL5, PTA1, PTR3, PUS1, RAD23, RCE1, REF2, ROX1, RPC40, RTT109, SAS3, SEC4, SMB1, SPL2, SPO20, SRT1, SWI1, THI80, THO2, TIM21, TOM1,
URN1, VIK1, VPS64, WAR1, WHI2, YRF1-6, YTM1, ZPR1
